Organism: Homo sapiens
Source: Comparative Toxicogenomics Database

Marker or mechanism genes (26):
- NPHS2 (NPHS2 stomatin family member, podocin): PMID 15684566
- CASP1 (caspase 1): PMID 22647887
- CP (ceruloplasmin): PMID 21752484
- NPHS1 (NPHS1 adhesion molecule, nephrin): PMID 15684566
- GNAQ (G protein subunit alpha q): PMID 16267159
- MIR130A (microRNA 130a): PMID 24223694
- TSLP (thymic stromal lymphopoietin): PMID 17686814
- MIR155 (microRNA 155): PMID 24223694
- AGT (angiotensinogen): PMID 12414515, 18679781, 21896938, 40613628
- MIR145 (microRNA 145): PMID 24223694
- LEPR (leptin receptor): PMID 17065336, 20175764, 23159718, 28130181, 29988851
- REN2: PMID 12586211, 27428043
- INS (insulin): PMID 9861226
- PYCARD (PYD and CARD domain containing): PMID 22647887
- NCK1 (NCK adaptor protein 1): PMID 19443634
- TRPC6 (transient receptor potential cation channel subfamily C member 6): PMID 39226116
- PTGS2 (prostaglandin-endoperoxide synthase 2): PMID 17890881
- MIR424 (microRNA 424): PMID 24223694
- NCK2 (NCK adaptor protein 2): PMID 19443634
- CD38 (CD38 molecule): PMID 21992601
- IL6 (interleukin 6): PMID 17167242
- TNF (tumor necrosis factor): PMID 17167242
- ACE (angiotensin I converting enzyme): PMID 23733546
- INS2: PMID 29420703
- REN (renin): PMID 12414515, 18679781
- SOD2 (superoxide dismutase 2): PMID 17942768

Therapeutic target genes (1):
- GPC5 (glypican 5): PMID 21441931

Disease: Albuminuria
Identifier: MESH:D000419
